HMG20B (high mobility group 20B)
Homo sapiens, TransmiR v3, ChIP-seq

Level 1: binding at a predicted promoter (60):
hsa-mir-3648-2, hsa-mir-4518, hsa-mir-539, hsa-mir-6775, hsa-mir-3908, hsa-mir-5687, hsa-mir-5186, hsa-mir-6801, hsa-mir-1302-10, hsa-mir-211, hsa-mir-3193, hsa-mir-4469, hsa-mir-3202-2, hsa-mir-544a, hsa-mir-198, hsa-mir-6822, hsa-mir-708, hsa-mir-1185-2, hsa-mir-1185-1, hsa-mir-4503, hsa-mir-943, hsa-mir-5579, hsa-mir-3605, hsa-mir-151a, hsa-mir-6718,
hsa-mir-1249, hsa-mir-1302-2, hsa-mir-889, hsa-mir-381, hsa-mir-5093, hsa-mir-7848, hsa-mir-7161, hsa-mir-6859-2, hsa-mir-655, hsa-mir-3648-1, hsa-mir-1302-3, hsa-mir-7-3, hsa-mir-4772, hsa-mir-1305, hsa-mir-4457, hsa-mir-4451, hsa-mir-487b, hsa-mir-760, hsa-mir-4644, hsa-mir-12136, hsa-mir-8057, hsa-mir-3115, hsa-mir-10401, hsa-mir-4734, hsa-mir-6724-3,
hsa-mir-4726, hsa-mir-6762, hsa-mir-6724-1, hsa-mir-5787, hsa-mir-3680-2, hsa-mir-4793, hsa-mir-6744, hsa-mir-4741, hsa-mir-10396a, hsa-mir-597

Level 2: binding at a promoter supported by high-throughput data (18):
hsa-mir-6859-1, hsa-mir-6802, hsa-mir-6079, hsa-mir-30c-1, hsa-mir-6804, hsa-mir-6859-3, hsa-mir-612, hsa-mir-648, hsa-mir-2909, hsa-mir-4747, hsa-mir-6734, hsa-mir-3133, hsa-mir-30e, hsa-mir-6803, hsa-mir-4485, hsa-mir-4804, hsa-mir-375, hsa-mir-4671
